DIG1 (Dig1p)
Saccharomyces cerevisiae, TFLink, small-scale evidence

Targets (3):
- STE12 (homeodomain family transcription factor STE12): tag visualisation by fluorescence [Yeastract]; PMID 23554854, 24170807
- FLO11 (Flo11p): Identification by mass spectrometry [Yeastract]; PMID 23388641, 24170807
- IME1 (transcription factor IME1): synthetic genetic analysis [Yeastract]; PMID 24170807, 24236068
